Organism: Drosophila melanogaster
Source: Alliance of Genome Resources disease annotations
Evidence codes: IEA electronic annotation

Associated genes (8):
- Art4 (Arginine methyltransferase 4): marker via orthology, IEA based on Carm1 (Rno)
- csw (corkscrew): implicated via orthology, IEA based on Ptpn11 (Mmu)
- phtm (phantom): marker via orthology, IEA based on Cyp2e1 (Rno)
- Mcr (Macroglobulin complement-related): marker via orthology, IEA based on A2m (Rno)
- Cyp304a1 (Cytochrome P450 304a1): marker via orthology, IEA based on Cyp2e1 (Rno)
- Cyp305a1 (Cytochrome P450 305a1): marker via orthology, IEA based on Cyp2e1 (Rno)
- Cyp303a1 (Cytochrome P450 303a1): marker via orthology, IEA based on Cyp2e1 (Rno)
- Ras85D (Ras oncogene at 85D): implicated via orthology, IEA based on Kras (Rno)

Disease: hepatocellular adenoma
A liver benign neoplasm that is located in liver cells and that is composed_of epithelial tissue in which tumor cells form glands or glandlike structures.
Identifier: DOID:0050868
Synonyms: Benign Hepatoma; benign hepatomas; hepatocellular adenomas; liver cell adenoma; liver cell adenomas
Parent terms: is a adenoma; is a liver benign neoplasm
